GO term: heterocyclic compound binding
Species: Rattus norvegicus
Database: Gene Ontology annotations
Description: Binding to heterocyclic compound.
Identifier: GO:1901363
Parent terms: is a small molecule binding
Child terms with annotated genes: nucleotide binding (1945); nucleoside binding (10); nucleobase binding (5); folic acid binding (11); vitamin E binding (3); biotin binding (4); cocaine binding (2); thiamine binding (1); thiamine pyrophosphate binding (8); lipoic acid binding (1); L-ascorbic acid binding (17); cobalamin binding (6); serotonin binding (11); histamine binding (2); dihydrofolic acid binding (1); vitamin B6 binding (57); ADP-D-ribose binding (3); coenzyme A binding (6); acyl-CoA binding (27); leptomycin B binding (1); riboflavin binding (1); enterobactin binding (2)
Aspect: molecular function
Further genes annotated only to more specific terms: 2078
Evidence codes: IDA direct assay; IEA electronic annotation; IPI physical interaction; ISO sequence orthology

Genes annotated directly (35):
- Abcc9 (ATP binding cassette subfamily C member 9): enables, IPI with Pinacidil PMID:23078514
- Ace (angiotensin I converting enzyme): enables, IDA PMID:7620708
- Aprt (adenine phosphoribosyl transferase): enables, IEA
- Atp4b (ATPase H+/K+ transporting subunit beta): contributes to, IPI with ouabain PMID:9124528
- Chrna2 (cholinergic receptor nicotinic alpha 2 subunit): contributes to, IPI with epibatidine PMID:16129735 | enables, IDA PMID:15016836
- Chrna3 (cholinergic receptor nicotinic alpha 3 subunit): enables, IDA PMID:15016836; IPI with acetylcholine, nicotine, carbachol, dihydro-beta-erythroidine PMID:15016836; IPI with nicotine, dihydro-beta-erythroidine, cytisine, epibatidine PMID:16129735
- Chrna4 (cholinergic receptor nicotinic alpha 4 subunit): contributes to, IPI with epibatidine PMID:16129735; IDA PMID:22550286 | enables, IDA PMID:15016836
- Chrna6 (cholinergic receptor nicotinic alpha 6 subunit): contributes to, IDA PMID:22550286
- Chrnb2 (cholinergic receptor nicotinic beta 2 subunit): contributes to, IPI with epibatidine PMID:16129735; IDA PMID:22550286 | enables, IDA PMID:15016836
- Chrnb3 (cholinergic receptor nicotinic beta 3 subunit): contributes to, IPI with epibatidine PMID:16129735
- Chrnb4 (cholinergic receptor nicotinic beta 4 subunit): contributes to, IPI with epibatidine PMID:16129735 | enables, IDA PMID:15016836; IPI with nicotine, dihydro-beta-erythroidine, cytisine, epibatidine PMID:15016836
- Cyp4b1 (cytochrome P450, family 4, subfamily b, polypeptide 1): enables, IPI with CHEBI:173764 PMID:8248926
- Drd1 (dopamine receptor D1): enables, IPI with SCH 23390 PMID:16855100
- Drd4 (dopamine receptor D4): enables, IDA PMID:17314300; IPI with quinpirole PMID:17314300; IDA PMID:8078498; IPI with clozapine, haloperidol, (+)-butaclamol, quinpirole PMID:8078498
- Eef1a1 (eukaryotic translation elongation factor 1 alpha 1): enables, IPI with gamendazole PMID:18218611
- Esr2 (estrogen receptor 2): enables, IPI with Nafoxidine PMID:9048584; IPI with genistein PMID:9292936
- Fabp1 (fatty acid binding protein 1): enables, IDA PMID:1939124; IPI with warfarin, dicoumarol PMID:1939124
- Fnta (farnesyltransferase, CAAX box, subunit alpha): contributes to, IDA PMID:15248757
- Gabra6 (gamma-aminobutyric acid type A receptor subunit alpha6): enables, IDA PMID:2166916
- Grik1 (glutamate ionotropic receptor kainate type subunit 1): contributes to, IPI with topiramate PMID:12904467
- Grin2b (glutamate ionotropic receptor NMDA type subunit 2B): enables, IDA PMID:20082612
- Hrh2 (histamine receptor H 2): enables, IDA PMID:1313563
- Hrh3 (histamine receptor H3): enables, IPI with N(tele)-methylhistamine, imetit, clobenpropit, (R)-alpha-methylhistamine PMID:10869375
- Hsp90ab1 (heat shock protein 90 alpha family class B member 1): enables, IPI with gamendazole PMID:18218611
- Htr1b (5-hydroxytryptamine receptor 1B): enables, IDA PMID:16546225
- Nampt (nicotinamide phosphoribosyltransferase): enables, IDA PMID:16901503
- Nme2 (NME/NM23 nucleoside diphosphate kinase 2): enables, IPI with cromoglycate(2-) PMID:1316151; IEA
- Npc1l1 (NPC1 like intracellular cholesterol transporter 1): enables, IPI with ezetimibe PMID:15928087
- Pde4d (phosphodiesterase 4D): enables, ISO
- Pggt1b (protein geranylgeranyltransferase type I subunit beta): enables, IDA PMID:15248757
- Rara (retinoic acid receptor, alpha): enables, IDA PMID:19100254
- Rarb (retinoic acid receptor, beta): enables, IDA PMID:19100254
- Slc18a2 (solute carrier family 18 member A2): enables, IPI with serotonin, tetrabenazine PMID:20007701
- Slc6a3 (solute carrier family 6 member 3): enables, IPI with CHEBI:177884, CHEBI:177885 PMID:15763134
- Tyms (thymidylate synthetase): enables, IPI with TOMUDEX PMID:9894005
